RRP36 (Saccharomyces cerevisiae): relations recorded in curated interaction databases

RRP36 interacts with CCR4 (BioGRID) [PMID 29158339]; HAS1 (IntAct) [PMID 29054886]; KRR1 (IntAct/BioGRID) [PMID 20038530, 29054886]; MRT4 (IntAct/BioGRID) [PMID 20038530]; NOC4 (BioGRID) [PMID 29361028]; NOP53 (IntAct) [PMID 14690591]; PWP2 (IntAct) [PMID 20038530]; RPF2 (IntAct) [PMID 23788678]; RRP9 (IntAct) [PMID 29054886]; SLF1 (IntAct) [PMID 16554755]; SSA1 (IntAct) [PMID 19536198]; TIF1 (IntAct/BioGRID) [PMID 16554755]; UTP15 (IntAct) [PMID 20038530]; UTP18 (IntAct) [PMID 29054886]; UTP6 (IntAct) [PMID 29054886].